cellular response to platelet-derived growth factor stimulus
Rattus norvegicus, Gene Ontology annotations

Any process that results in a change in state or activity of a cell (in terms of movement, secretion, enzyme production, gene expression, etc.) as a result of a platelet-derived growth factor stimulus.

Identifier: GO:0036120
Synonyms: cellular response to PDGF stimulus
Parent terms: is a response to platelet-derived growth factor; is a cellular response to growth factor stimulus
Aspect: biological process
Evidence codes: IDA direct assay; IEA electronic annotation; IEP expression pattern; IGI genetic interaction; IMP mutant phenotype; ISO sequence orthology; ISS sequence or structural similarity

Genes annotated directly (43):
- Akt1 (AKT serine/threonine kinase 1): involved in, IDA PMID:7774014
- Arpc2 (actin related protein 2/3 complex, subunit 2): involved in, IDA PMID:22619279
- Atp7a (ATPase copper transporting alpha): involved in, IMP PMID:20671235
- Carmn (cardiac mesoderm enhancer-associated non-coding RNA): involved in, IEP PMID:34694145
- Cbl (Cbl proto-oncogene): involved in, IEP PMID:15128873
- Ccl2 (C-C motif chemokine ligand 2): involved in, IEP PMID:7589574
- Ccna2 (cyclin A2): involved in, IEP PMID:18667424
- Coro1b (coronin 1B): involved in, IDA PMID:22619279; IMP (occurs in vascular associated smooth muscle cell) PMID:22619279; ISO
- Creb1 (cAMP responsive element binding protein 1): involved in, IEP PMID:21505978
- Dnmt1 (DNA methyltransferase 1): involved in, IEP PMID:23423710
- Errfi1 (ERBB receptor feedback inhibitor 1): involved in, IEP PMID:15556944
- Fn1 (fibronectin 1): involved in, IEP PMID:15627306
- Fyn (FYN proto-oncogene, Src family tyrosine kinase): acts upstream of or within, ISO
- Hdac1 (histone deacetylase 1): involved in, IGI with UniProtKB:P31240 (occurs in smooth muscle cell of the pulmonary artery) PMID:28867608
- Hsp90aa1 (heat shock protein 90 alpha family class A member 1): involved in, IEP PMID:38909785
- Hyal1 (hyaluronidase 1): involved in, ISS; ISO
- Itgb3 (integrin subunit beta 3): acts upstream of or within, ISO
- Ltbp1 (latent transforming growth factor beta binding protein 1): involved in, IEP PMID:14708940
- Mapk1 (mitogen activated protein kinase 1): involved in, IEP PMID:8246947
- Mir125a (microRNA 125a): involved in, IEP PMID:30156956
- Myc (MYC proto-oncogene, bHLH transcription factor): involved in, IEP PMID:7524476
- Myh9 (myosin, heavy chain 9): involved in, IEP PMID:8888698
- Notch3 (notch receptor 3): involved in, IEP PMID:11971902
- Nox1 (NADPH oxidase 1): involved in, IEP PMID:23706097
- Pcsk5 (proprotein convertase subtilisin/kexin type 5): involved in, IEP PMID:11882580
- Pdgfb (platelet derived growth factor subunit B): involved in, ISS (occurs in smooth muscle cell of the pulmonary artery); ISO
- Pdgfd (platelet derived growth factor D): involved in, IEP PMID:16039137
- Pdgfrb (platelet derived growth factor receptor beta): involved in, IEA
- Pdgfrl (platelet-derived growth factor receptor-like): involved in, IEA
- Prkce (protein kinase C, epsilon): involved in, IMP (has input Coro1b; occurs in vascular associated smooth muscle cell) PMID:22619279
- Ptn (pleiotrophin): involved in, IEP PMID:16226713
- Ptpn1 (protein tyrosine phosphatase, non-receptor type 1): involved in, IEP PMID:15271661; IEP PMID:18456732
- Ptprd (protein tyrosine phosphatase, receptor type, D): involved in, IEP PMID:35848503
- Rasa1 (RAS p21 protein activator 1): involved in, IDA PMID:9612285
- Rdx (radixin): involved in, IEP PMID:8647942
- Serpine1 (serpin family E member 1): involved in, IEP PMID:10615432
- Slit2 (slit guidance ligand 2): involved in, IEP PMID:21315131
- Smad3 (SMAD family member 3): involved in, IEP PMID:30066831
- Spon2 (spondin 2): involved in, IEP PMID:25751394
- Src (SRC proto-oncogene, non-receptor tyrosine kinase): acts upstream of or within, ISO | involved in, IEP PMID:11417999; IEA
- Tagln (transgelin): involved in, IEP PMID:34694145
- Tgfb1 (transforming growth factor, beta 1): involved in, IEP PMID:30066831
- Yes1 (YES proto-oncogene 1, Src family tyrosine kinase): acts upstream of or within, ISO

Genes annotated directly: involved in, IEA; ISO (5):
- Has2 (hyaluronan synthase 2)
- Iqgap1 (IQ motif containing GTPase activating protein 1)
- Mars1 (methionyl-tRNA synthetase 1)
- Mtss2 (MTSS I-BAR domain containing 2)
- Syap1 (synapse associated protein 1)

Genes annotated directly: involved in, ISO (5):
Gja1, Gja5, Has1, Pparg, Tlr4
